Gene set: regulation of response to cytokine stimulus
Species: Homo sapiens
Database: Harmonizome dataset GO Biological Process Annotations 2015
Description: Any process that modulates the rate, frequency, or extent of a response to cytokine stimulus. (Gene Ontology, GO_0060759)
Link: http://amigo.geneontology.org/amigo/term/GO:0060759
Set type: biological process

Genes (102):
ADAR, ADIPOQ, AGPAT1, AGPAT2, ANGPT1, APOA1, AXL, CACTIN, CAV1, CCL5, CD24, CD74, CDC37, CREBRF, ECM1, EDN1, F2RL1, FADD, GAS6, GFI1, GSTP1, HIF1A, HIPK1, HPX, HSP90AB1,
IFNA10, IFNA14, IFNA16, IFNA17, IFNA2, IFNA21, IFNA4, IFNA5, IFNA6, IFNA7, IFNA8, IFNAR1, IFNAR2, IFNB1, IFNG, IFNGR1, IFNGR2, IL1RN, IL36RN, IRAK1, IRAK2, IRAK3, IRF3, IRF7, JAK1,
JAK2, KLF4, LSM14A, MAP2K5, MAPK7, MAVS, MED1, MUL1, NLRC5, NR1H2, NR1H3, PADI2, PAFAH1B1, PALM3, PARP9, PELI3, PIAS1, PPARG, PRKN, PTPN1, PTPN11, PTPN2, PTPN6, PTPRC, PXDN,
PYCARD, RABGEF1, RFFL, RIPK2, ROBO1, SHARPIN, SIGIRR, SLIT2, SLIT3, SOCS1, SOCS3, SPHK1, STAT1, STAT2, SUMO1, SYK, TAF9, TLE5, TRAIP, TREM2, TXK, TYK2, USP18, VRK2, WNT5A,
ZBP1, ZNF675
